Organism: Homo sapiens
Source: Enrichr library CellMarker 2024
Set type: marker genes of a cell type
Resource: http://bio-bigdata.hrbmu.edu.cn/CellMarker/

Genes (9):
NANOG, PTPRC, NT5E, SOX2, CD34, CD44, THY1, ITGB1, MCAM

Set: Stem Cell Dental Pulp Human
